Organism: Homo sapiens
Source: Harmonizome dataset HuBMAP ASCT+B Annotations
Set type: cell type
Association: gene-cell type associations from curated genetic association studies
Measurement: association by various assays and literature curation

Genes (12):
ADA, CD14, CD200, CD34, CD38, CYGB, FCGR3B, IL7R, LAT2, NCAM1, PRDX1, UMODL1

Gene set: Bone marrow_CT2_common lymphoid progenitor
Link: http://purl.obolibrary.org/obo/CL_0000051
